# ZEB1 (zinc finger E-box binding homeobox 1)

Organism: Homo sapiens
Source: TFLink, small-scale evidence

Targets (16):
- LAMC2 (laminin subunit gamma 2): chromatin immunoprecipitation assay, inferred by curator [GTRD, HTRI, ReMap, TRRUST]; PMID 29126285, 20729552, 27924024, 29087512, 22900683
- COL4A3 (collagen type IV alpha 3 chain): chromatin immunoprecipitation assay, inferred by curator [GTRD, ReMap, TRRUST]; PMID 22199242, 29087512, 29126285, 27924024
- GRHL2 (grainyhead like transcription factor 2): chromatin immunoprecipitation assay, inferred by curator [GTRD, ReMap, TRRUST]; PMID 23814079, 29087512, 29126285, 27924024
- SMAD4 (SMAD family member 4): chromatin immunoprecipitation assay, inferred by curator [GTRD, ORegAnno]; PMID 21421563, 27924024, 26578589
- BCL6 (BCL6 transcription repressor): chromatin immunoprecipitation assay, inferred by curator [ReMap, TRRUST]; PMID 29087512, 20175752, 29126285
- EPCAM (epithelial cell adhesion molecule): chromatin immunoprecipitation assay, inferred by curator [GTRD, ReMap, TRRUST]; PMID 29087512, 23667256, 29126285, 27924024
- SPRR1B (small proline rich protein 1B): electrophoretic mobility shift assay, inferred by curator [HTRI, TRRUST]; PMID 29087512, 20042643, 22900683
- PKP3 (plakophilin 3): chromatin immunoprecipitation assay, inferred by curator [GTRD, ORegAnno, ReMap, TRRUST]; PMID 29126285, 26578589, 17391671, 27924024, 29087512
- MUC1 (mucin 1, cell surface associated): chromatin immunoprecipitation assay, inferred by curator [GTRD, ReMap, TRRUST]; PMID 12161443, 29087512, 29126285, 27924024
- FZR1 (fizzy and cell division cycle 20 related 1): chromatin immunoprecipitation assay, inferred by curator [GTRD, ReMap, TRRUST]; PMID 19839049, 29126285, 23743934, 12161443, 22147512, 27924024 and 2 more
- AR (androgen receptor): chromatin immunoprecipitation assay, inferred by curator [HTRI, TRRUST]; PMID 22900683, 29087512, 19921427, 22391641
- CXADR (CXADR cell adhesion molecule): chromatin immunoprecipitation assay, inferred by curator [GTRD, ReMap, TRRUST]; PMID 29087512, 29126285, 27924024, 10487759
- IFNL1 (interferon lambda 1): chromatin immunoprecipitation assay, inferred by curator [IntAct_via_DoRothEA, ReMap]; PMID 22058416, 29126285, 24234451
- ITGB4 (integrin subunit beta 4): chromatin immunoprecipitation assay, inferred by curator [GTRD, HTRI, ReMap, TRRUST]; PMID 29126285, 20729552, 27924024, 29087512, 22900683
- POU5F1 (POU class 5 homeobox 1): inferred by curator [TRRUST]; PMID 23049906, 29087512
- CDH1 (cadherin 1): chromatin immunoprecipitation assay, inferred by curator [GTRD, ReMap, TRRUST]; PMID 19839049, 29126285, 23743934, 12161443, 22147512, 27924024 and 2 more
